Organism: Homo sapiens
Source: DisGeNET, all sources
Class: Disease or Syndrome

Score 0.1 to 0.3 (2):
- IL1B (interleukin 1 beta)
- IL18 (interleukin 18)

Score below 0.1, mostly text-mined (74):
- TNF (tumor necrosis factor)
- IL1A (interleukin 1 alpha)
- IL6 (interleukin 6)
- MEFV (MEFV innate immunity regulator, pyrin)
- IFNG (interferon gamma)
- HLA-DRB1 (major histocompatibility complex, class II, DR beta 1)
- NLRP3 (NLR family pyrin domain containing 3)
- RBM45 (RNA binding motif protein 45)
- CASP1 (caspase 1)
- CD68 (CD68 molecule)
- CRP (C-reactive protein)
- GCK (glucokinase)
- HMOX1 (heme oxygenase 1)
- IL10 (interleukin 10)
- CXCL10 (C-X-C motif chemokine ligand 10)
- MIF (macrophage migration inhibitory factor)
- TNFRSF1A (TNF receptor superfamily member 1A)
- MAP4K3 (mitogen-activated protein kinase kinase kinase kinase 3)
- IL18BP (interleukin 18 binding protein)
- SMUG1 (single-strand-selective monofunctional uracil-DNA glycosylase 1)
- ACR (acrosin)
- ALB (albumin)
- FAS (Fas cell surface death receptor)
- FASLG (Fas ligand)
- BAG1 (BAG cochaperone 1)
- CLU (clusterin)
- FCGR1A (Fc gamma receptor Ia)
- FCGR2A (Fc gamma receptor IIa)
- FCGR2B (Fc gamma receptor IIb)
- GNAO1 (G protein subunit alpha o1)
- CXCR3 (C-X-C motif chemokine receptor 3)
- GTF2H1 (general transcription factor IIH subunit 1)
- HLA-DPB1 (major histocompatibility complex, class II, DP beta 1)
- HLA-DQB1 (major histocompatibility complex, class II, DQ beta 1)
- HLA-DQB2 (major histocompatibility complex, class II, DQ beta 2)
- ICAM1 (intercellular adhesion molecule 1)
- IFI16 (interferon gamma inducible protein 16)
- CCN1 (cellular communication network factor 1)
- IL1RN (interleukin 1 receptor antagonist)
- IL4 (interleukin 4)
- CXCL8 (C-X-C motif chemokine ligand 8)
- IL15 (interleukin 15)
- IL17A (interleukin 17A)
- ITGAM (integrin subunit alpha M)
- MPO (myeloperoxidase)
- RARB (retinoic acid receptor beta)
- SAA1 (serum amyloid A1)
- SAA2 (serum amyloid A2)
- SAFB (scaffold attachment factor B)
- CCL2 (C-C motif chemokine ligand 2)
- CXCL12 (C-X-C motif chemokine ligand 12)
- SELL (selectin L)
- STAT3 (signal transducer and activator of transcription 3)
- TLR4 (toll like receptor 4)
- TP53 (tumor protein p53)
- CXCR4 (C-X-C motif chemokine receptor 4)
- SQSTM1 (sequestosome 1)
- FCGR2C (Fc gamma receptor IIc (gene/pseudogene))
- AIM2 (absent in melanoma 2)
- ATG5 (autophagy related 5)
- RTN3 (reticulon 3)
- KHDRBS1 (KH RNA binding domain containing, signal transduction associated 1)
- NUP62 (nucleoporin 62)
- IL37 (interleukin 37)
- DCTN4 (dynactin subunit 4)
- PLAC8 (placenta associated 8)
- IL23A (interleukin 23 subunit alpha)
- NOD2 (nucleotide binding oligomerization domain containing 2)
- CLEC7A (C-type lectin domain containing 7A)
- IL33 (interleukin 33)
- NLRP12 (NLR family pyrin domain containing 12)
- MIR134 (microRNA 134)
- MIR141 (microRNA 141)
- MIR29A (microRNA 29a)

Disease: Adult-Onset Still Disease
UMLS: C0085253
